Gene set: MP_ABNORMAL_CRANIAL_SYNCHONDROSIS
Species: Mus musculus
Database: MSigDB 2026.2.Mm, Mammalian Phenotype Ontology
Description: any anomaly in the development of cartilaginous joints or growth centers between bones of the skull base by the formation of hyaline cartilage which is abundant during the growth phase and ultimately ossifies during skeletal maturation; synchondroses are composed of mirror-image growth plates with a central resting zone, proliferative zones, and hypertrophic zones on both sides; in mouse, there are two synchondroses in the midline cranial base, the sphenooccipital and presphenoidal synchondroses
Exact source: MP:0030443

Members (5):
Fgfr3, Arl6, Fgfr2, Pfas, Csgalnact1
